pronephric glomerulus
Danio rerio, FishEnrichr library Anatomy GeneRIF

Set type: genes linked to the term through PubMed papers that mention both

Genes (14):
mecom notch1a cdc42 wt1a pals1a ponzr1 myo1ea fat1a vhl tmem234 kirrel2 nphs1 osr1 rac1a
